Organism: Homo sapiens
Source: ChEA3 tissue library, pancreas
Content: genes co-expressed with the factor in samples of this tissue

Co-expressed genes (300):
SF3A3, ULK4P3, PIGX, SNX25P1, ULK4P2, ECD, CEP20, TFB2M, GCFC2, VAX2, UBE2G1, PLD6, GLRX3, AFG2B, WDR76, MRM2, C1QBP, HAUS2, SNRNP40, MTERF3, EIF3J, SHLD2P3, CENPA, POLR2D, BCCIP,
TRMT5, ALG10, KANSL2, RFC5, MTFR2, IL17D, CDK7, LTV1, TFAM, PMS2, YEATS4, SUPV3L1, AP000580.1, RP11-467H10.1, TCP1, KRABD4, DFFBP1, RFC4, CH17-270A2.2, UCHL5, RPF2, PARL, BMS1P16, DBF4, CUTC,
ANP32E, ZNF689, ZUP1, MIS18A, RP11-390G14.1, FBXO45, PMS2P1, RBFA, VDAC2, BEND3P1, BUB3, WDR43, VPS26A, GLA, AIRIM, MT1A, ZNF230, NIP7, RP11-564D11.3, CDC123, SLC35G1, NUP37, ZNF222, ZWILCH, C17orf58,
ACTBP8, RWDD4, COPS3, CCT6A, PRMT3, KRR1, SDHB, POLR1E, ERCC6L, DNAJC9, NPM1, XX-FW81066F1.2, RRM2, NDUFAF7, RP11-795F19.5, PRIMPOL, CABYR, RPL35AP33, KNSTRN, LRRC40, PNO1, GMPS, ASTE1, METAP2, CCT4,
PDCD2L, OIP5, MIX23, SPANXN5, CENPH, CCNE2, PRIM2, SUV39H2, CHRM4, ZNF215, ZNF138, NAA15, PSMC1, UTP18, RPL12P43, PNMA6B, YTHDF2P1, RGS20, NPM1P17, NUP88, RP11-974F13.1, CENPN, RP11-89K11.1, CCZ1, HENMT1,
TIMM21, ZNHIT6, KRT18P24, RPL23AP46, LSM12, RP11-114F3.5, TBCE, EEF1AKMT2, FBXO5, PDRG1, SEC14L1P1, TRIM60P14, RUMY4, GTF2F2, GPATCH3, PARPBP, RAE1, DDIAS, CEP55, NRIP3, MTERF1, ELOCP22, AKNAD1, FAM24B, UTP15,
NOC3L, GLYAT, BP-2171C21.6, BUB1, RPL21P10, RP11-63A23.2, ERCC8, FAM209A, AKIRIN1, PWP1, RUMY1, NDUFAF4P1, MEMO1, MCMBP, TBCCD1, TRMT61B, RNF138, DEPDC1, NOL10, RP3-337H4.6, TTPA, SKA1, PPIH, USP39, TAF9,
HNRNPA1P11, PPP1CC, RPF1, ZNF530, IMPA1, EID3, FAM216A, FIGNL1, HYLS1, TEX30, RP11-4M23.4, ADORA2B, PIMREG, BIRC5, HJURP, PDCD2, CHRNA5, ARHGAP11A, CENPI, MELK, ALKBH2, RP11-114H24.2, RP4-631H13.4, RP4-756H11.5, CBX3,
ZNF239, ZNF566, RP11-126M14.1, INSM2, ANGPTL5, RPL22P19, DCUN1D5, SCGB2A2, RAD9B, RP11-344N17.9, OGFOD1P1, NT5CP1, SPANXD, OAT, CCNB1, RAN, RP11-449I17.9, PSMD11, NAE1, RPL23AP63, EBNA1BP2, HNRNPA1P19, SNAP47, RPA1, SMS,
MIMS1, AP000925.2, NUP54, ELMOD1, AP000350.6, HMGB3P11, NUTF2P4, CEMP1, RP11-366M4.15, GAPDHP42, OR2U1P, ZNF287, ZNF699, POC5, CDCA8, POTEB2, L3HYPDH, CTC-281M20.3, ILF2, TSEN15, C1orf52, AC009518.2, SGO1, CRYGC, SGO2,
NDC80, RP11-378J18.6, AC005730.2, RP11-758G22.2, NAA50, RP4-799G3.2, TTK, HAT1, GTF2H1, GVQW1, ARL2BPP10, DNAJC8, AC009518.3, ACOT1, RP4-562J12.1, HMGB1P32, RUMY2, CTBP2P2, POLE3, CIP2A, PMS2P7, XXBAC-B476C20.10, SLC9B1P4, SLC9B1P2, METTL21C,
RP11-477G18.2, CHCHD3, RP11-39E3.5, AC006011.4, LRRC72, NUDCD1, RP11-9M16.3, RP11-515C16.1, ACTL6A, SLC25A33, FRG2HP, MGAT4D, OXCT2, MTND5P7, RP11-167N24.3, PSMA4, MTND4P7, BRIX1, GAPDHP60, DNAJB6, H4C1, RP11-488L18.6, NEK2, TBP, CCDC28A-AS1

Transcription factor: PCGF6 (polycomb group ring finger 6)
